# negative regulation of fibroblast proliferation (GO:0048147)

Organism: Rattus norvegicus
Source: miEAA, GO Annotations indirect mature

microRNAs (14):
rno-miR-18a-5p, rno-miR-181a-5p, rno-miR-30a-5p, rno-miR-664-3p, rno-miR-145-5p, rno-miR-30b-5p, rno-miR-30c-5p, rno-miR-338-3p, rno-miR-34a-5p, rno-let-7a-5p, rno-miR-21-5p, rno-miR-290, rno-miR-132-3p, rno-miR-125a-5p
